# PMC3081824__F3

Organism: Homo sapiens
Source: Harmonizome dataset PFOCR Pathway Figure Associations 2023
Set type: pathway

Transcriptome Profiling of Bovine Milk Oligosaccharide Metabolism Genes Using RNA-Sequencing (Pathway Figure Optical Character Recognition, )

Genes (28):
CMAS, GNE, NANP, NANS, NEU1, NEU2, NEU3, NEU4, SLC17A5, SLC35A1, ST3GAL1, ST3GAL2, ST3GAL3, ST3GAL4, ST3GAL5, ST3GAL6, ST6GAL1, ST6GAL2, ST6GALNAC1, ST6GALNAC2, ST6GALNAC5, ST6GALNAC6, ST8SIA1, ST8SIA2, ST8SIA3,
ST8SIA4, ST8SIA5, ST8SIA6

Study: PMC3081824
Link: https://pfocr.wikipathways.org/figures/PMC3081824__F3.html
